Organism: Homo sapiens
Source: miEAA, NPInter mature

microRNAs (35):
hsa-miR-105-3p, hsa-miR-106a-3p, hsa-miR-106b-3p, hsa-miR-130a-3p, hsa-miR-130b-3p, hsa-miR-149-3p, hsa-miR-155-3p, hsa-miR-17-3p, hsa-miR-181a-3p, hsa-miR-181b-5p, hsa-miR-181c-3p, hsa-miR-181d-5p, hsa-miR-19a-3p, hsa-miR-19b-1-5p, hsa-miR-20a-3p, hsa-miR-20b-3p, hsa-miR-24-2-5p, hsa-miR-301a-3p, hsa-miR-301b-3p, hsa-miR-31-3p, hsa-miR-3144-3p, hsa-miR-4262, hsa-miR-4284, hsa-miR-4295, hsa-miR-454-3p,
hsa-miR-494-3p, hsa-miR-519a-3p, hsa-miR-519b-3p, hsa-miR-519c-3p, hsa-miR-519d-3p, hsa-miR-526b-3p, hsa-miR-543, hsa-miR-607, hsa-miR-875-3p, hsa-miR-93-3p

microRNA set: CEP120
